Organism: Canis lupus familiaris
Source: Gene Ontology annotations
Aspect: molecular function
Evidence codes: IBA biological aspect of ancestor; IEA electronic annotation; ISS sequence or structural similarity

Genes annotated directly (4):
- SMC2 (structural maintenance of chromosomes 2): contributes to, IEA | enables, IBA
- SOX9 (SRY-box transcription factor 9): enables, ISS
- TFAP2B (transcription factor AP-2 beta): enables, ISS
- PPARG (peroxisome proliferator activated receptor gamma): enables, ISS

Genes annotated directly: enables, IEA (227):
A0A8I3MSA4, A0A8I3P6E0, A0A8I3PEX4, A0A8I3PQH9, A0A8I3Q0G1, ADNP, ANKRD17, APBB1, APTX, ARID3A, ARID3C, ASCL1, ASF1A, ASH1L, ASXL3, ATF2, ATF5, ATRX, ATXN7, BAHCC1, BAHD1, BAP1, BARX2, BCL6, BMI1,
CALCOCO1, CAMTA2, CBX2, CBX4, CBX6, CCNT1, CDK1, CDK9, CDYL, CEBPB, CENPB, CIC, CITED1, CITED2, CKS2, CREBBP, CTCF, CTNNB1, DDX1, DHX30, DLX1, DLX3, DMRT1, DNAJC2, DNMT1,
E2F4, EBF2, EGFR, ELK4, EP300, EPOP, ERG, ESR1, EXO1, FAAP24, FABP1, FANCM, FEZF2, FOS, FOXA1, GABPA, GATA1, GATA2, GATA4, GATA6, GLI2, GLI3, GLYR1, GMNN, GPER1,
GRWD1, HCFC1, HDAC1, HDAC3, HDAC4, HELLS, HESX1, HINFP, HNF1A, HNF4A, HNRNPU, HOXC13, HOXD10, HOXD13, IFT74, ISL1, JARID2, KAT2A, KAT5, KAT7, KLF14, KLHDC3, KMT2A, KMT5C, LDB1,
LHX2, LRWD1, MACROH2A1, MAPK15, MBD6, MCM3AP, MCM9, MECP2, MED1, MEF2A, MEIOB, MEIS1, MITF, MLH1, MLLT1, MLLT3, MNT, MPHOSPH8, MSGN1, MSH2, MSH6, MSL1, MTA1, MTA2, MYOD1,
NCOA1, NCOA5, NELFA, NEUROG1, NFAT5, NFATC2, NOTCH1, NPM1, NPM3, NSD2, NUPR1, OBI1, ONECUT1, ORC1, PARP1, PATZ1, PBX2, PCLAF, PCNA, PLAC8B, POLE, POLG, POLQ, POLR1A, POLR3A,
POLR3D, POU1F1, POU4F1, POU4F2, PRDM8, PRIMPOL, PRKAA1, PRKAA2, PRKCB, PRMT6, PTF1A, PUS1, PWWP2A, RAD17, RAD51, RAG2, RARA, RBPJL, RCOR1, RELA, RERE, RIT2, RNF168, RNF20, SAFB,
SAMD13, SATB2, SCML4, SETD7, SHMT2, SIN3A, SIN3B, SIRT6, SKIL, SLC30A9, SMAD4, SMAD6, SMARCC1, SMARCC2, SMC1A, SMC3, SOX10, SOX14, SOX15, SP3, SPI1, SRF, SSRP1, STAG1, STAG3,
STPG1, SUPT5H, SUZ12, SVEP1, TAF2, TCF4, TFAM, TGIF1, TNRC18, TOP1, TOP2B, TOX3, TP63, TPR, TRIM24, TRIM28, TTC5, UBE2T, UPF1, URI1, UXT, YAP1, YY1, ZC3H4, ZEB1,
ZNF274, ZNHIT1

Genes annotated directly: enables, IBA; IEA (97):
- A0A8I3MB42
- A0A8I3MGW2
- A0A8I3MLY3
- A0A8I3MXU4
- A0A8I3N264
- A0A8I3N458
- A0A8I3N540
- A0A8I3N8M3
- A0A8I3NAV7
- A0A8I3ND75
- A0A8I3NQX9
- A0A8I3NSI4
- A0A8I3P8B5
- A0A8I3PA33
- A0A8I3PE08
- A0A8I3PPJ5
- A0A8I3Q4H5
- A0A8I3Q546
- A0A8I3Q7B3
- AIRE (autoimmune regulator)
- ASXL1 (ASXL transcriptional regulator 1)
- ASXL2 (ASXL transcriptional regulator 2)
- ATAD2 (ATPase family AAA domain containing 2)
- ATAD2B (ATPase family AAA domain containing 2B)
- ATXN1 (ataxin 1)
- CBX5 (chromobox 5)
- CBX8 (chromobox 8)
- CDC45 (cell division cycle 45)
- CENPS (centromere protein S)
- CGAS (cyclic GMP-AMP synthase)
- CHD1 (chromodomain helicase DNA binding protein 1)
- CHD2 (chromodomain helicase DNA binding protein 2)
- CHD3 (chromodomain helicase DNA binding protein 3)
- CHD4 (chromodomain helicase DNA binding protein 4)
- CHD5 (chromodomain helicase DNA binding protein 5)
- CHD8 (chromodomain helicase DNA binding protein 8)
- EP400 (E1A binding protein p400)
- EZH1 (enhancer of zeste 1 polycomb repressive complex 2 subunit)
- EZH2 (enhancer of zeste 2 polycomb repressive complex 2 subunit)
- HMGN1 (high mobility group nucleosome binding domain 1)
- HMGN2 (high mobility group nucleosomal binding domain 2)
- HMGN3 (high mobility group nucleosomal binding domain 3)
- HMGN4 (high mobility group nucleosomal binding domain 4)
- ING5 (inhibitor of growth family member 5)
- KAT6A (lysine acetyltransferase 6A)
- KAT6B (lysine acetyltransferase 6B)
- KDM1A (lysine demethylase 1A)
- KDM8 (lysine demethylase 8)
- L3MBTL1 (L3MBTL histone methyl-lysine binding protein 1)
- L3MBTL2 (L3MBTL histone methyl-lysine binding protein 2)
- L3MBTL3 (L3MBTL histone methyl-lysine binding protein 3)
- L3MBTL4 (L3MBTL histone methyl-lysine binding protein 4)
- LOC100686146 (scm-like with four MBT domains protein 1)
- LOC102156180 (cohesin subunit SA-2-like)
- LOC119871538 (non-histone chromosomal protein HMG-17-like)
- LOC119876617 (non-histone chromosomal protein HMG-17-like)
- MBD5 (methyl-CpG binding domain protein 5)
- MBTD1 (mbt domain containing 1)
- MCMBP (minichromosome maintenance complex binding protein)
- MRNIP (MRN complex interacting protein)
- MTF2 (metal response element binding transcription factor 2)
- NCAPH (non-SMC condensin I complex subunit H)
- NCAPH2 (non-SMC condensin II complex subunit H2)
- NIPBL (NIPBL cohesin loading factor)
- NOC3L (NOC3 like DNA replication regulator)
- NPM2 (nucleophosmin/nucleoplasmin 2)
- PAF1 (PAF1 homolog, Paf1/RNA polymerase II complex component)
- PHC1 (polyhomeotic homolog 1)
- PHC2 (polyhomeotic homolog 2)
- PHC3 (polyhomeotic homolog 3)
- PHF1 (PHD finger protein 1)
- PHF13 (PHD finger protein 13)
- PHF19 (PHD finger protein 19)
- PHF21A (PHD finger protein 21A)
- POLA1 (DNA polymerase alpha 1, catalytic subunit)
- RAD21 (RAD21 cohesin complex component)
- RAD21L1 (RAD21 cohesin complex component like 1)
- REC8 (REC8 meiotic recombination protein)
- RING1 (ring finger protein 1)
- RNF2 (ring finger protein 2)
- SAMD7 (sterile alpha motif domain containing 7)
- SCMH1 (Scm polycomb group protein homolog 1)
- SCML2 (Scm polycomb group protein like 2)
- SFMBT1 (Scm like with four mbt domains 1)
- SFMBT2 (Scm like with four mbt domains 2)
- SMARCA1
- SMARCA5
- STAG2 (STAG2 cohesin complex component)
- STPG4 (sperm-tail PG-rich repeat containing 4)
- TADA2A (transcriptional adaptor 2A)
- TADA2B (transcriptional adaptor 2B)
- TASOR (transcription activation suppressor)
- TICRR (TOPBP1 interacting checkpoint and replication regulator)
- TTF1 (transcription termination factor 1)
- WAC (WW domain containing adaptor with coiled-coil)
- WDHD1 (WD repeat and HMG-box DNA binding protein 1)
- WDR82 (WD repeat domain 82)

Genes annotated directly: enables, IBA (19):
- A0A8I3PFA5
- A0A8I3PB03
- ACTL6B (actin like 6B)
- LOC119868780 (uncharacterized LOC119868780)
- SAMD1 (sterile alpha motif domain containing 1)
- SAMD11 (sterile alpha motif domain containing 11)
- CBX1 (chromobox 1)
- A0A8I3PM98
- SMARCAD1
- CHD7 (chromodomain helicase DNA binding protein 7)
- LOC119864623 (chromobox protein homolog 3-like)
- TSPYL2 (TSPY like 2)
- A0A8I3MMK0
- NAP1L4 (nucleosome assembly protein 1 like 4)
- A0A8I3NWY3
- ATXN1L (ataxin 1 like)
- A0A8I3NVP5
- TSPYL5 (TSPY like 5)
- CHD6 (chromodomain helicase DNA binding protein 6)

Genes annotated directly: enables, IEA; IBA (8):
A0A8I3Q0I7, CRAMP1, LOC100686718, LOC102151410, LOC106559800, MEN1, NKAP, PBRM1

Further genes annotated to more specific terms (98):
- A0A8I3MNU8
- A0A8I3NNQ0
- A0A8I3PMJ3
- A0A8I3PNY9
- A0A8I3PQD1
- A0A8I3PQF5
- A0A8I3PR81
- A0A8I3Q811
- A0A8I3Q9V1
- ACTR6 (actin related protein 6)
- ARID1A (AT-rich interaction domain 1A)
- ARID1B (AT-rich interaction domain 1B)
- ATF4 (activating transcription factor 4)
- ATOH1 (atonal bHLH transcription factor 1)
- CABIN1 (calcineurin binding protein 1)
- CHD1L (chromodomain helicase DNA binding protein 1 like)
- CLOCK (clock circadian regulator)
- DDX17 (DEAD-box helicase 17)
- DHX9 (DExH-box helicase 9)
- DNTTIP1 (deoxynucleotidyltransferase terminal interacting protein 1)
- EGR1 (early growth response 1)
- EHMT2 (euchromatic histone lysine methyltransferase 2)
- ERCC4 (ERCC excision repair 4, endonuclease catalytic subunit)
- FOSL1 (FOS like 1, AP-1 transcription factor subunit)
- FOXC2 (forkhead box C2)
- FOXO3 (forkhead box O3)
- GRHL3 (grainyhead like transcription factor 3)
- GTF2B (general transcription factor IIB)
- GTF2F1 (general transcription factor IIF subunit 1)
- H1-0 (H1.0 linker histone)
- H1-3 (H1.3 linker histone, cluster member)
- H1-4 (H1.4 linker histone, cluster member)
- H1-5 (H1.5 linker histone, cluster member)
- HIRA (histone cell cycle regulator)
- HNF1B (HNF1 homeobox B)
- HP1BP3 (heterochromatin protein 1 binding protein 3)
- HR (HR lysine demethylase and nuclear receptor corepressor)
- IKZF3 (IKAROS family zinc finger 3)
- IRF3 (interferon regulatory factor 3)
- JMJD1C (jumonji domain containing 1C)
- KAT8 (lysine acetyltransferase 8)
- KDM3A (lysine demethylase 3A)
- KDM3B (lysine demethylase 3B)
- KDM6A (lysine demethylase 6A)
- KDM6B (lysine demethylase 6B)
- LEMD2 (LEM domain nuclear envelope protein 2)
- LEMD3 (LEM domain containing 3)
- LHX3 (LIM homeobox 3)
- MACROH2A2 (macroH2A.2 histone)
- MLLT10 (MLLT10 histone lysine methyltransferase DOT1L cofactor)
- MLLT6 (MLLT6, PHD finger containing)
- MORF4L2 (mortality factor 4 like 2)
- MPO (myeloperoxidase)
- MSL2 (MSL complex subunit 2)
- MYOG (myogenin)
- NDN (necdin, MAGE family member)
- NEUROG3 (neurogenin 3)
- NR3C1 (nuclear receptor subfamily 3 group C member 1)
- NRL (neural retina leucine zipper)
- NUP98 (nucleoporin 98 and 96 precursor)
- OGT (O-linked N-acetylglucosamine (GlcNAc) transferase)
- PCGF1 (polycomb group ring finger 1)
- PCGF2 (polycomb group ring finger 2)
- PER1 (period circadian regulator 1)
- POLE3 (DNA polymerase epsilon 3, accessory subunit)
- PRDM1 (PR/SET domain 1)
- PRDM14 (PR/SET domain 14)
- PWP1 (PWP1 homolog, endonuclein)
- PWWP3A (PWWP domain containing 3A, DNA repair factor)
- RBL1 (RB transcriptional corepressor like 1)
- RBL2 (RB transcriptional corepressor like 2)
- RNF169 (ring finger protein 169)
- RUVBL2 (RuvB like AAA ATPase 2)
- RXRB (retinoid X receptor beta)
- SAP30L (SAP30 like)
- SBNO1 (strawberry notch homolog 1)
- SBNO2 (strawberry notch homolog 2)
- SETDB1 (SET domain bifurcated histone lysine methyltransferase 1)
- SMARCE1
- STAT3 (signal transducer and activator of transcription 3)
- STAT5A (signal transducer and activator of transcription 5A)
- SUPT16H
- SUPT6H (SPT6 homolog, histone chaperone and transcription elongation factor)
- TAF10 (TATA-box binding protein associated factor 10)
- TBR1 (T-box brain transcription factor 1)
- THRA (thyroid hormone receptor alpha)
- TOX (thymocyte selection associated high mobility group box)
- TOX2 (TOX high mobility group box family member 2)
- TOX4 (TOX high mobility group box family member 4)
- TP53 (tumor protein p53)
- UTY (tetratricopeptide repeat protein)
- VAX1 (ventral anterior homeobox 1)
- WBP2 (WW domain binding protein 2)
- WBP2NL (WBP2 N-terminal like)
- WDR13 (WD repeat domain 13)
- ZNF609 (zinc finger protein 609)
- ZNF683 (zinc finger protein 683)
- ZNF750 (zinc finger protein 750)

GO term: chromatin binding
Binding to chromatin, the network of fibers of DNA, protein, and sometimes RNA, that make up the chromosomes of the eukaryotic nucleus during interphase.
Identifier: GO:0003682
Parent terms: is a binding
Child terms with annotated genes: chromatin DNA binding (93); nucleosome binding (65); promoter-specific chromatin binding (54)
